# gamma-secretase complex

Organism: Arabidopsis thaliana
Source: Gene Ontology annotations
Aspect: cellular component
Evidence codes: IBA biological aspect of ancestor

A protein complex that has aspartic-type endopeptidase activity and contains a presenilin catalytic subunit (either PSEN1 or PSEN2), an APH1 subunit (multiple genes and splice variants exist), nicastrin (NCT), and presenilin enhancer (aka PEN-2 or Psenen), as the core complex. Variants of the complex with different subunit compositions differ in localization and specific substrates. Additionally, variants of the complex exist that contain a additional regulatory subunit as well as the four core subunits; known regulatory subunits include gamma-secretase-activating protein (aka gSAP), TMP1 (aka TMED10), and CD147 antigen (aka basigin). Gamma-secretase cleaves type I transmembrane protein substrates, including the cell surface receptor Notch and the amyloid-beta precursor protein.

Genes annotated directly: part of, IBA (4):
AT2G31440, AT5G09310, PS1, PS2

Identifier: GO:0070765
Synonyms: presenilin complex
Parent terms: is a plasma membrane protein complex; is a catalytic complex
